hsa-miR-519d-3p
Homo sapiens, DIANA-TarBase v9

Targets supported by HITS-CLIP (14):
ARHGAP26, ATL3, ENSG00000258653, FNDC3B, FRYL, IQCJ-SCHIP1, LATS2, PAPOLG, RCN2, RGS2, SCHIP1, SEC22C, SEMA6D, ZNF410

Targets supported by Luciferase Reporter Assay (2):
- PTEN (phosphatase and tensin homolog)
- TIMP2 (TIMP metallopeptidase inhibitor 2)

Targets supported by Luciferase Reporter Assay, PAR-CLIP (2):
AKT3, CDKN1A

Targets supported by Luciferase Reporter Assay, Western Blot, qPCR (1):
- XIAP (X-linked inhibitor of apoptosis)

Targets supported by PAR-CLIP (135):
LUC7L2, COPB1, WEE1, CUX1, MDM4, ZBTB7A, LAPTM4A, CSRNP3, SQSTM1, ASXL2, ROMO1, CCND1, GLCE, CCN1, TNRC6B, RBSN, SLMAP, RHOA, SLC71A1, DESI2, LDB2, HNRNPH2, FHIP2A, EZR, SMAD4,
TGFBR2, SPC25, NFRKB, EIF4G2, PURB, ONECUT2, G3BP2, AMD1, BCL7A, GXYLT1, RPS6KA3, DCUN1D5, PRRC2B, CCSAP, SEMA7A, POLR2B, PLEKHF2, EPC1, PLS1, KLF3, HIPK3, ZNF827, SUCLA2, HNRNPA2B1, AKAP17A,
AGO2, PDIA3, YEATS2, LRP12, ITGB8, MEF2D, TPM4, SKIL, PRRG1, LTAP1, IKZF5, MAP2K1, TRIM56, STAG2, MTDH, GOLGA8A, HNRNPUL1, AFTPH, SYDE1, C12orf75, ADGRL2, ELAVL1, AP1S2, NAP1L1, DDX3X,
TFCP2, ZNF280B, SLC30A1, POU2F1, CEP350, KPNA2, PPP4R1, NFE2L2, REEP3, OXA1L, ATXN7L1, KBTBD6, EPN1, RPS6KA4, PAXBP1, WTAP, TNRC6A, EPHA2, GIGYF1, HMGA2, LCOR, TIPARP, PRP4K, ZNF148, SLC30A7,
HBP1, PURA, NOTCH2, DYNC1H1, COP1, CEP120, ARID4B, MYLIP, SERPINH1, ITGA6, MED12L, DCTN4, RPL11, UBR5, FAM135A, ZNF644, NR1D2, SRSF11, KAT6B, NMD3, RMND5A, DTD2, MRPL51, PDIK1L, FRS2,
TMED10, KMT2D, PLAG1, CRIM1, ATG16L1, BCOR, TET3, LRCH1, SNX11, DOK2
